WDR72 (Homo sapiens): relations recorded in curated interaction databases

WDR72 interacts with DNAJB4 (BioGRID) [PMID 33961781]; DNAJB5 (BioGRID) [PMID 33961781]; HERC4 (BioGRID) [PMID 33961781]; HSPA8 (BioGRID) [PMID 33961781]; SMARCA2 (BioGRID) [PMID 31753913]; SPAG1 (BioGRID) [PMID 33961781].